# negative regulation of cholesterol transport

Organism: Macaca mulatta
Source: Gene Ontology annotations
Aspect: biological process
Evidence codes: IBA biological aspect of ancestor; IEA electronic annotation

Any process that stops, prevents, or reduces the frequency, rate or extent of the directed movement of cholesterol into, out of or within a cell, or between cells, by means of some agent such as a transporter or pore.

Genes annotated directly (3):
- APOC1 (apolipoprotein C1): involved in, IBA; IEA
- APOC1A: involved in, IBA
- APOA2 (apolipoprotein A2): involved in, IEA

Further genes annotated to more specific terms (5):
PCSK9 ADIPOQ MAPK3 SHH EGF

Identifier: GO:0032375
Synonyms: down regulation of cholesterol transport; down-regulation of cholesterol transport; downregulation of cholesterol transport
Parent terms: is a negative regulation of sterol transport; is a regulation of cholesterol transport
Regulates: negatively regulates cholesterol transport
Child terms with annotated genes: negative regulation of intracellular cholesterol transport (1); negative regulation of cholesterol import (2); negative regulation of cholesterol efflux (3)
